detection of molecule of bacterial origin (GO:0032490)
Mus musculus, miEAA, GO Annotations indirect mature

microRNAs (17):
mmu-miR-466k mmu-miR-15b-5p mmu-miR-883a-5p mmu-miR-466i-5p mmu-miR-1907 mmu-miR-1190 mmu-miR-322-5p mmu-miR-466l-5p mmu-miR-497a-5p mmu-miR-1906 mmu-miR-466d-5p mmu-miR-195a-5p mmu-miR-1968-5p mmu-miR-761 mmu-miR-16-5p mmu-miR-15a-5p mmu-miR-214-3p
